microRNA set: INA
Species: Homo sapiens
Database: miEAA, NPInter mature

microRNAs (4):
- hsa-miR-555
- hsa-miR-1264
- hsa-miR-3152-3p
- hsa-miR-1236-3p
